Organism: Homo sapiens
Source: DSigDB
Evidence: approved drug, PubChem bioassay activity

Targets (10):
- CA1 (carbonic anhydrase 1)
- CA14 (carbonic anhydrase 14)
- CA2 (carbonic anhydrase 2)
- CA3 (carbonic anhydrase 3)
- CA4 (carbonic anhydrase 4)
- CA5A (carbonic anhydrase 5A)
- CA5B (carbonic anhydrase 5B)
- CA6 (carbonic anhydrase 6)
- CA9 (carbonic anhydrase 9)
- PDE5A (phosphodiesterase 5A): IC50 0.0035 uM

Compound: Sildenafil citrate
